ceramide transport (GO:0035627)
Homo sapiens, miEAA, GO Annotations indirect mature

microRNAs (165):
hsa-let-7b-5p, hsa-let-7f-2-3p, hsa-miR-101-3p, hsa-miR-1185-1-3p, hsa-miR-1185-2-3p, hsa-miR-1224-3p, hsa-miR-124-3p, hsa-miR-1249-3p, hsa-miR-1252-5p, hsa-miR-126-5p, hsa-miR-1260a, hsa-miR-1260b, hsa-miR-1273h-5p, hsa-miR-1276, hsa-miR-129-5p, hsa-miR-1293, hsa-miR-1295b-5p, hsa-miR-1305, hsa-miR-130a-3p, hsa-miR-130b-3p, hsa-miR-142-3p, hsa-miR-148b-3p, hsa-miR-149-3p, hsa-miR-1911-5p, hsa-miR-1912-3p,
hsa-miR-194-5p, hsa-miR-203a-3p, hsa-miR-204-3p, hsa-miR-218-5p, hsa-miR-2467-3p, hsa-miR-301a-3p, hsa-miR-301b-3p, hsa-miR-30a-5p, hsa-miR-30b-3p, hsa-miR-30b-5p, hsa-miR-30c-1-3p, hsa-miR-30c-2-3p, hsa-miR-30c-5p, hsa-miR-30d-5p, hsa-miR-30e-5p, hsa-miR-3122, hsa-miR-3130-5p, hsa-miR-3154, hsa-miR-3157-5p, hsa-miR-3174, hsa-miR-3179, hsa-miR-32-5p, hsa-miR-329-3p, hsa-miR-335-5p, hsa-miR-342-3p,
hsa-miR-34b-3p, hsa-miR-3614-5p, hsa-miR-362-3p, hsa-miR-363-5p, hsa-miR-365a-3p, hsa-miR-3666, hsa-miR-3679-3p, hsa-miR-3680-5p, hsa-miR-3689a-3p, hsa-miR-3689b-3p, hsa-miR-3689c, hsa-miR-3689d, hsa-miR-377-3p, hsa-miR-377-5p, hsa-miR-379-3p, hsa-miR-3913-5p, hsa-miR-411-3p, hsa-miR-421, hsa-miR-4276, hsa-miR-4287, hsa-miR-4295, hsa-miR-4422, hsa-miR-4436a, hsa-miR-4482-5p, hsa-miR-4483,
hsa-miR-450a-1-3p, hsa-miR-4510, hsa-miR-454-3p, hsa-miR-455-3p, hsa-miR-4639-3p, hsa-miR-4646-5p, hsa-miR-4671-3p, hsa-miR-4685-3p, hsa-miR-4691-3p, hsa-miR-4691-5p, hsa-miR-4700-3p, hsa-miR-4716-5p, hsa-miR-4726-3p, hsa-miR-4728-5p, hsa-miR-4747-5p, hsa-miR-4795-3p, hsa-miR-4795-5p, hsa-miR-490-3p, hsa-miR-5000-3p, hsa-miR-5008-5p, hsa-miR-5011-5p, hsa-miR-505-3p, hsa-miR-5088-3p, hsa-miR-515-5p, hsa-miR-5190,
hsa-miR-5196-5p, hsa-miR-5197-3p, hsa-miR-519d-5p, hsa-miR-519e-5p, hsa-miR-548as-3p, hsa-miR-5581-3p, hsa-miR-5680, hsa-miR-5695, hsa-miR-6073, hsa-miR-6077, hsa-miR-6086, hsa-miR-6127, hsa-miR-6129, hsa-miR-6130, hsa-miR-6133, hsa-miR-629-3p, hsa-miR-642a-3p, hsa-miR-642b-3p, hsa-miR-6499-3p, hsa-miR-6500-3p, hsa-miR-6507-5p, hsa-miR-6513-5p, hsa-miR-6516-5p, hsa-miR-660-3p, hsa-miR-660-5p,
hsa-miR-6721-5p, hsa-miR-6730-3p, hsa-miR-6734-3p, hsa-miR-6745, hsa-miR-6748-5p, hsa-miR-6749-3p, hsa-miR-6750-3p, hsa-miR-6756-5p, hsa-miR-6760-5p, hsa-miR-6766-5p, hsa-miR-6769a-5p, hsa-miR-6769b-5p, hsa-miR-6770-5p, hsa-miR-6779-5p, hsa-miR-6780a-5p, hsa-miR-6785-5p, hsa-miR-6788-5p, hsa-miR-6792-3p, hsa-miR-6794-3p, hsa-miR-6799-5p, hsa-miR-6807-5p, hsa-miR-6817-3p, hsa-miR-6835-3p, hsa-miR-6851-5p, hsa-miR-6873-3p,
hsa-miR-6873-5p, hsa-miR-6878-5p, hsa-miR-6883-5p, hsa-miR-6887-3p, hsa-miR-7106-5p, hsa-miR-7110-3p, hsa-miR-7847-3p, hsa-miR-7850-5p, hsa-miR-7851-3p, hsa-miR-7852-3p, hsa-miR-7977, hsa-miR-8485, hsa-miR-887-5p, hsa-miR-92a-3p, hsa-miR-92b-3p
